# PD006099

Organism: Homo sapiens
Source: Probes & Drugs

Targets (10):
- AKT1 (AKT serine/threonine kinase 1): biochemical pActivity 7.14; cellular pActivity 5.26
- AKT2 (AKT serine/threonine kinase 2): biochemical pActivity 6.59
- AKT3 (AKT serine/threonine kinase 3): biochemical pActivity 6.45
- CHEK1 (checkpoint kinase 1): biochemical pActivity 4.8
- MAPK1 (mitogen-activated protein kinase 1): biochemical pActivity 4.89
- PRKACA (protein kinase cAMP-activated catalytic subunit alpha): biochemical pActivity 7.42
- PRKACB (protein kinase cAMP-activated catalytic subunit beta): biochemical pActivity 7.42
- PRKACG (protein kinase cAMP-activated catalytic subunit gamma): biochemical pActivity 7.42
- PRKCD (protein kinase C delta): biochemical pActivity 6.03
- PRKCG (protein kinase C gamma): biochemical pActivity 5.92
